Gene set: SIX5_K562_hg19_1
Species: Homo sapiens
Database: Harmonizome dataset ENCODE Transcription Factor Binding Site Profiles
Set type: transcription factor binding site profile
Association: gene-transcription factor binding site profile associations by binding of transcription factor near transcription start site of gene in cell line
Measurement: transcription factor DNA-binding by ChIP-seq

Genes (2208):
ANAPC5, CDC40, ZNF586, GTF3C2, CEP162, SRCAP, ZNF420, CYP4F11, LOC100288069, GAPVD1, DOCK4, DGAT1, SAP30, LOC642361, SNAR-D, IPPK, AKT1S1, RBBP5, RPL32P3, FUS, WDR53, EIF5B, ASXL1, PIGU, CMC2,
LRPAP1, UQCRC2, FRA10AC1, DBP, DUX4L8, ZNF174, SMG7, CERT1, IER2, SETD1A, OARD1, CLPTM1L, MPI, H2BC18, FAM138C, HBP1, SNORD1C, BROX, SCAMP4, ZFYVE19, NUDCD3, MKKS, LAS1L, TMEM187, SAMD10,
ESPL1, RPS8, CPOX, USP48, IFT56, SNORD60, ADIPOR2, UBE2D1, GMPR2, FADD, AGO3, TBC1D8B, MTG1, NPL, LOC100288778, N4BP1, ZNF84, DPY19L4, CHCHD4, NDUFC2, CAPN15, CASTOR3P, TTC14, ZNF211, RSBN1,
BDP1, MIR4737, BTRC, PICK1, NOLC1, XPO6, B4GALT7, TMEM127, NOP16, RDH14, GUSBP4, SLC71A3P, PCID2, SNRNP200, IFT20, GTF3C5, CWC25, TBC1D14, DNAJB12, GTF2H2B, ANAPC2, AHSA1, LIG1, C8orf44-SGK3, CDK5RAP1,
STRN, LINC00115, CYB561D2, IZUMO1, KATNB1, PDXDC1, MAGEA3, C16orf86, LOC100287944, LMAN2, IFT74, TSC2, NTAN1, PTMA, CTAGE4, MIMS1, KIF3C, ZNF285, DCAF10, CCDC142, PPP6C, CLINT1, MINDY4, PSMG3, HNRNPUL1,
WDPCP, NDUFB7, TFEB, LSM10, PSMD8, GALM, TPR, DOHH, SLC35B4, EXD2, XRRA1, ATG5, DNM2, ZNF277, NR1D1, PRPF19, SLC71A2, PRDM15, HMG20A, CAMLG, ZFP1, PILRB, PRADC1, CCDC28A, LOC439994,
MBTPS2, SDF4, ZW10, RNF103-CHMP3, ZNF8, TARDBP, SMARCAL1, ZNF155, LRPPRC, POM121L1P, TBC1D3H, HIRA, MFSD11, LANCL2, MSL3, ATPAF2, EFTUD2, CDCA3, RRP15, KAT8, MED29, SMIM13, CGGBP1, SLX9, MTRNR2L6,
BIRC5, MBD3L3, ATP5PF, UBE2V1, RPL37, PTCD3, CTDP1, MEA1, FHIT, ETV2, MRPL24, ZNF460, TULP2, TMEM109, CLPX, GGTLC1, POLR2J, SHLD1, SH2B1, TRUB1, DDX23, TRIAP1, DUX4L6, ST3GAL2, SENP1,
RBM41, PLEKHB1, ALG14, ZNF605, TMEM33, TMEM143, SNAR-B2, SEC23IP, ZNF764, PANK3, FAM223B, PEX1, DUX4L2, ICE1, RNF185, ZFP37, MMACHC, MRPL33, SCAND2P, CCDC18, CCP110, DHX30, LOC100294362, NUCB1, MLEC,
ZNF862, PLPP7, ACBD5, ZNF324B, PTRHD1, ACSF3, SBDS, KIAA1328, XAB2, RIMBP3C, PRCC, RETSAT, BORCS8-MEF2B, CPPED1, INO80B, B3GALT6, CLCN2, AAMP, CWC27, ZNF585A, IFRD2, ZNF230, LOC100507462, NFXL1, GTF3C3,
MTG2, COX14, ACBD6, NDC1, POGLUT2, TMCO1, ZNF879, WASH7P, PDE6D, ZNF790, ALG10B, SAMD4B, LETM1, SMIM19, DNAJC28, DUS1L, ZNF143, ERMARD, PHF13, ISY1, DCAF6, PMS2P5, AP2A1, SNX16, ZNF260,
SYMPK, FAM53C, DHX8, ZNF513, ZNF32, ING3, ZNF449, RPLP2, C15orf40, PKD1P1, SCAF1, PRR19, MIR3687-1, RSU1, DPH7, NELFB, COQ4, ZNF358, ALDH16A1, EIF1B, MST1P2, SEC11C, PFDN4, CARS1, AP2B1,
LIN37, TPI1P2, SAMD13, BANF1, SNAR-C5, MRPS12, CLN3, RANBP1, MIR3180-1, C7orf25, ARFRP1, MAN2C1, TRUB2, ZNF226, RRP7A, C3orf18, H3C13, OGFOD3, ZNF233, SMG5, KMT2E, MRPS31, ZNHIT1, R3HCC1L, FAM78A,
BCRP3, VPS25, DNAAF3, WDR24, CEP290, HAUS6, ZCCHC8, TAB3, CCAR2, DAZAP1, METTL17, DMAC1, DDX25, HACD2, USP35, MRPS25, OAZ3, LOC100379224, COG3, NCOA3, UFSP2, TTBK2, ZSCAN2, FAM138B, GFM1,
CTU2, MPHOSPH10, CYP4F24P, BAX, ZDHHC16, INO80B-WBP1, POLR3D, ZBED6, TFAP4, INO80E, TOB2, KLHL28, SLX4IP, TTC1, POM121L10P, COPE, COMMD9, ZNF551, MCMBP, CLPP, GEMIN7, CHCHD6, ATXN7L2, ACAD8, TMEM222,
RNASEH2A, DERL1, UBE2Q2P2, ZNF24, LOC100505549, RDH11, GATC, AHRR, MTERF4, C1orf174, COPS7B, LOC100506469, ZNF37A, TRIP10, ZNF589, NDUFV1, TMEM161A, IQCH, LARS1, GET3, PAGR1, SLC35A3, MIR1973, SLC44A1, HSCB,
RFXANK, TRMT10B, AKAP8, SCYL3, MIR3180-2, CPSF1, C19orf53, DPAGT1, DNLZ, FKBP1A-SDCBP2, MEN1, PI4KAP1, SNORA7A, CIMAP1D, LHPP, L3MBTL2, ZNF565, POMT2, IFT46, ATE1, RPL29, DYM, COX19, CCPG1, JMJD6,
LUC7L2, KLHL24, TIMMDC1, VPS16, GPD1L, NDUFA1, SMG8, GGT3P, PRAMEF15, EIF2D, TUFM, PPME1, ERI3, TP53, SRSF11, MKRN3, ZNF2, SLC39A3, ZNF524, USE1, ABRAXAS2, AHCYL1, GPR108, DPP9, SNORA17A,
CIAPIN1, UQCR10, INTS14, DCTN2, MIR636, CCZ1B, TRAPPC10, SNORD54, MIR4485, OXSR1, ZNF658, M6PR, USP15, ZFC3H1, BORCS8, PDIA5, TMEM191A, FOXJ3, PRORP, PA2G4, DUX4L4, VMA22, NPIPB3, CDK19, LRRC40,
MIR3689A, ARID4B, VKORC1, ZNF717, MRPL20, DPP8, N4BP2L2, APBA3, DYNC1H1, SPHK2, CSTF1, IRF2BP1, HEXD, ZSCAN22, TIMM21, ENY2, MCM3, ZNF276, UBAP2, TTC41P, FSD1, WASHC3, PDCD2, DUX4, STX16,
MRPL42, GFM2, ETFDH, RLIG1, PSMB1, BOD1, IGSF9, C2orf42, AP2S1, SUFU, UBL3, GTF2H3, ZNF17, SPDYE6, PEF1, CPEB3, UTP11, THYN1, TMEM217, MAMSTR, PTBP1, PMS2P2, DUX4L5, PLEKHA1, MIR3689C,
CYB5D1, NDC80, ARHGEF35, FOXO4, MINDY1, CUEDC2, CCDC90B, TRDMT1, TRMT61B, MITF, ATP5F1D, PRAMEF4, CAMTA2, AP3S2, PPIAL4E, CPEB4, PRDX2, ANKRD36B, AP2M1, TNPO2, ZNF573, ZNF350, BABAM1, SDCCAG8, LPXN,
MIR3648-1, WDR87, CNOT4, TYW5, PURG, SLMAP, ATG4C, GDAP1, CRYZL1, RBSN, SERTAD3, CC2D2B, MTRNR2L10, ZFR, ZNF569, MIR3675, UBAC1, FAM25A, RRP1, TM4SF19, POP1, CHEK2P2, PRPF6, ZNF235, TOR1AIP1,
CEP57L1, CTAGE15, MFN2, ESCO2, SEC22B, NELFA, CSTF2T, C12orf43, SUGP1, PEX26, PARG, PEAK3, SYT5, POLR2E, TMEM258, GSTZ1, NUP205, SF3B6, JARID2, MIR4426, NDUFS7, SMCR8, SERPINI1, BMS1P4, CATSPERG,
VPS50, UBIAD1, RPL18A, PUS10, SSU72, CCDC163, SPECC1, LYSMD1, TUBD1, TRAK2, PDCD6, WDFY2, RCAN1, KRTAP10-6, CREB3, PPRC1, COQ10A, RPS11, SUGCT, LRWD1, SSBP1, PTCD1, ACP2, CIAO2A, PEX3,
MAGEA2, OR2A9P, PGM2L1, MIR3689E, TMOD2, ZFAS1, PNISR, DCAF17, PPIAL4D, PTDSS2, SGF29, NOXA1, GMPPA, ZNF527, TMA16, BICD2, MIR3917, RABL3, ZNF815P, SASS6, GSTCD, MED24, WDR18, CHMP4B, RPS28,
WIPF2, FMNL2, PEAK1, ZNF180, FCSK, ALG8, IPO8, ZNG1C, IRF3, PUS3, ACADVL, GPT2, MTRF1, GTF2I, FASTKD1, MRPL54, ZSWIM8, RLF, NDUFA3, CEP170, FAM86B1, NUP107, ZNF497, TTC16, RACGAP1,
FGF7P6, RPL15, FYCO1, PMM2, MUC1, ZNF304, PANK4, PRRG2, HSPB9, DCAKD, EI24, SPNS1, RER1, DAAM1, CNPY4, NFKBIL1, EXOC4, NDUFA7, OTOAP1, RAB1A, DHX33, CCDC86, MIR4519, CBLL1, TSN,
BCKDK, CCDC191, ZNHIT2, PMS2P1, MED15, PCYT1A, PRUNE1, PFKM, MARCHF5, JPX, MKRN2, DCAF1, MIR4727, ACOX3, PSMD4, TSPAN4, SNORD46, CALM3, SNAR-C1, MRPS18C, RPS27, FRG1BP, ELOC, SF3A3, APH1A,
TSR3, JOSD2, THAP2, SETDB2, ZNF688, FBXL16, EIF2A, VRK3, PKD1, XPOT, NDUFB10, CFAP95, TSLIG3B, LLGL1, PEX10, FAM27C, GUSB, OVCA2, NECAP2, DIAPH1, EIF3B, EED, COX17, ZNF571, PSENEN,
SHOC2, ZSCAN25, EDEM2, CHFR, ACP6, GNPTG, AAGAB, SHARPIN, VAPA, ZNF691, KBTBD6, SFSWAP, TBL3, NDUFS3, TMEM160, DUS3L, WRNIP1, SLC5A6, FAM138D, ZNF300, ZNF227, LINC01547, PALB2, STAG3L2, MANF,
TBC1D23, LRRC8A, NUDT13, EDC4, RPS20, SHKBP1, FLJ36000, CREBL2, ZNF768, ZUP1, MIR3689D1, SEC11A, INTS9, RPL12, ZNF770, TYW1B, IPO4, RPL18, LOC642236, UBA1, PHF12, BMS1P1, TMED10, STARD10, PSMC3,
ZNF782, PRAMEF5, TSACC, CPSF4, ABLIM2, DTX2, BMS1, ZNF570, ZNF165, ZNF684, WRAP73, ALG10, SPDYE8, EIF1AD, ZNF169, POLRMT, UQCRFS1, PCIF1, MAP3K10, MDH1, TLN1, MGRN1, PRKDC, DPH2, MRPL19,
SLX1B-SULT1A4, SNW1, KIAA1191, DDX28, ARMC5, FTSJ1, TOGARAM1, ANKRD24, SPCS2, TBC1D22B, RANGAP1, CDC123, ACLY, HDAC8, MAD2L1BP, ATAD3A, MIR638, LIN7B, NARS1, ALKBH8, RAD51, EMSY, FBXL18, THAP1, ZNF234,
ZNF337, NEDD8, LINC00273, ICMT, XIST, EEF1D, MIR3960, RPL6, AGAP6, OTUD4, FTL, SPDYE5, C2orf78, RIMBP3B, NR1H3, NBPF9, WASHC2C, SPAG8, REXO1L2P, CENPL, IMP4, LCORL, POR, KAT7, ZNF776,
DEDD, UBXN4, SLC12A6, STXBP5, FMC1, AURKAIP1, TMEM150A, PTRH1, SLC17A5, LYRM1, BLOC1S5, MRPL16, EXO1, USP42, EPCIP-AS1, STX16-NPEPL1, HACE1, NAPB, LOC100130987, FBXW8, SPDYE2B, SYNGR4, KCNN3, METTL15, ZNF354B,
DNAJC11, ZNF384, CLHC1, DIMT1, OR2A20P, METTL8, ZNF33A, AAK1, UBALD1, CTF1, ZFP90, ZFP14, DNAJC17, TMEM191B, SMN2, DCUN1D3, ADSS2, RGS5, LOC100507250, TBC1D3F, FAM234B, PSMB4, MTRNR2L8, ZNF805, MPC2,
PPIAL4F, LUC7L, IFT70A, SNAR-C4, CDC34, ATP5MF-PTCD1, LINC00235, NAA38, ZCCHC7, ZNF184, AHCYL2, NTHL1, C8orf44, ARHGAP44, RNMT, TEKT4P2, TMEM128, ERAL1, AQR, CEP97, AK9, CCDC157, TIGD5, TMED5, RPS13,
EML6, SDHAF3, MED18, VPS4B, AZI2, BORCS7-ASMT, LINC00240, SCAMP3, MRPS27, ZNF689, MRPS34, MIR3652, EXOSC4, NOP14, PET100, TAF8, MBD3L4, MRPL1, ENTREP3, PPP1R13L, LOC100289561, TTLL4, TBC1D3P2, CCDC174, SMA4,
ZSCAN20, NUTF2, DDX55, ZNF584, CCDC124, GAB1, IBTK, UTP3, U2AF1L4, GSPT1, WASH3P, JMJD4, AP5S1, VPS41, ZNF646, PRAMEF9, MORF4L1, MRPS28, ZNF224, TARBP2, CHAC2, HDHD5-AS1, KBTBD7, PPP2R3C, DDX47,
POM121C, OR4F21, ZNF436-AS1, WBP2, CTNS, PTPN23, FOXA3, PSMB5, ZNF451, SHMT2, DUX4L7, MRPS33, TMED9, MYORG, SNRNP35, MIR3689F, BIVM, PSMC4, RALGAPA2, RPL7, MIR3180-3, BOD1L1, CLEC16A, UNK, SLC37A3,
EIF2B1, ZKSCAN5, MTRNR2L3, RPS23, PPP2R5B, RPL23A, TMEM17, PIH1D1, SNAR-C2, ZNF747, SLC27A4, KPTN, FBXO9, RPS19, SLC33A1, LOC100630923, ZMPSTE24, CXXC1, RHOU, STOML2, PSMC5, DNAJA3, C6orf89, SNX14, MCM3AP,
CALCOCO2, HIRIP3, CHCHD3, ZNF286A, MIR3180-4, ENOX2, SLC29A2, PRPSAP1, FUT2BP, INPP5B, HIGD2A, PRAMEF6, POLR1A, MAU2, FDPS, SNHG7, UBXN8, SUPT4H1, TATDN3, VPS35L, CENPO, PSME3, KBTBD8, QTRT2, DYNLT2,
CCDC22, ZC3H11A, MIR4781, TMEM43, LOC645166, POLR2H, FBF1, OPA1, STAG3L1, DRC7, FAM138F, GUSBP11, RCN3, LMBRD2, KIAA0319L, CALR3, INTS12, KIF20A, B3GALNT2, MTRNR2L1, RAB6A, MCEE, STAU1, SESN2, EMC4,
IPO7, RO60, ZNF530, ZNF274, BRIX1, SNORD35B, ZNF140, NEIL1, ZNF221, YJU2, GGT5, KCTD10, ARID5A, TBC1D3C, MTRNR2L7, STX10, RNASEH2C, IWS1, NUP153, RAD1, THRAP3, GPR32, AGAP9, RNF166, WAPL,
PAFAH1B3, NUMA1, LIN54, ADO, MTMR8, PMS2P3, BRME1, RPS27A, TIMM29, ABCF3, FUZ, MIR320A, RTEL1-TNFRSF6B, MIR4738, ZNF566, SLC19A1, FANCG, SART3, SPAST, ARPP19, ELOA3BP, LOC652276, SIRT4, UFD1, ZNF613,
PHLPP1, MIR3689D2, ADPRS, PIGG, CARD8-AS1, THOC3, GSK3A, SRGAP2B, RPL8, MTOR, ING4, RPGRIP1L, AUP1, TBC1D3, LRTOMT, AIRIM, ENDOV, RPIA, ZNF45, ZNF268, ZNF283, DARS2, ATP6V0B, AFG1L, FAM222A,
NAPEPLD, PAFAH2, ZNF37BP, ERH, MACROD1, EIF3CL, FGD6, MAP2K6, TP53TG3C, TPX2, UBL7, NAT10, NSL1, ZNF485, BUB1B, ZSCAN32, PPIL2, HIC2, RDH10, WASF1, METTL4, FBXL9P, UPK3BL1, MIR4651, TTC13,
TRAPPC4, ANKRD13A, KBTBD4, PEX12, HEXIM1, DZANK1, VMAC, SMUG1, WRN, TBP, FRG1, NUTM2A, FEM1A, FBXL19-AS1, RRM1, SLX1A, SMN1, DDX51, POLR2J4, GTPBP2, RANBP10, DNAJB13, SPDYE3, FARSA, NOP53,
ARMH3, RPL23AP53, LMTK3, STYXL1, TBX6, TTI2, FTSJ3, MARS1, ELMOD3, TMEM101, GTF2H2C_2, ZNF146, EWSR1, CTAGE6, DNMT1, SRSF2, TSFM, ZNF416, SLC38A7, MAF1, NCDN, RBM28, WDR81, SF3A1, MTTP,
LZTR1, ZNF567, OR4F3, NUTM2D, CD2BP2, WDR59, TMEM186, NDUFA13, SLC39A13, GTF2H2, HSPA13, MST1, NME3, ZNF26, LOC100630918, LTN1, ECH1, CFL1, ADAT2, MRPL40, VCPIP1, MAP3K12, ZFYVE1, TMEM203, OXNAD1,
ZNF436, RIDA, DUSP5P1, ATP5PO, TYW1, MTM1, NDUFAF8, ZNF79, ZNG1F, ATG4A, LMNB2, NOS3, CCT7, RBM6, CAND1, ATG101, SLC35E2B, MEPCE, CHEK2, MED11, SMARCD2, BCL2L12, DPF1, PSCA, ZNF837,
WASH2P, MRPS10, TBC1D31, TTC33, SIPA1L3, ZNF548, TSNARE1, SEC61A1, BBS9, TOP3A, SNHG12, PCED1A, MTR, ZNF774, ITPR1, ZNF189, WASHC2A, MUTYH, LOC729737, COX16, CENPT, GFUS, MACC1, CBX1, TCEANC2,
SNORD15A, ZNF628, TBC1D17, TEFM, ZNF596, YBEY, POM121, RTTN, SLF1, SUPT7L, TMEM41A, MAP2K5, SNORA13, SLC4A1AP, IFT70B, EDEM3, GDE1, MED23, CCDC59, FIG4, MDH2, TMUB1, ALKBH4, AHDC1, GGPS1,
USP30, LEMD2, RPA2, MAPKAPK5, SPDYE1, MIR4516, GLG1, TVP23C-CDRT4, ZNF263, SPDYE7P, CLDN12, FNTB, NDUFC2-KCTD14, OSCAR, RBBP9, SLC25A27, TSNAX, SNORD12B, ZSCAN12, SEPTIN7P9, CLP1, SPEF1, FBXO31, STAG3L3, ANKRD36,
LARS2, ZNF25, STX4, RPS3, RASA4CP, WDR11, ARV1, MPDU1, CTNNBL1, RAB8B, AGAP1, CDK5, TRMT1L, RAB30, KDELR1, WDR83OS, ITSN1, TOP3B, KIF13B, MYL6B, THOC1, KIAA0825, SLX1A-SULT1A3, SUPT5H, TEPSIN,
SBDSP1, DUX4L3, GATB, ATP6V1G2, CCNT1, SH3BP5L, ANKRD30BL, PEX13, UBR2, MTRNR2L2, WDR70, ERP44, TMEM147, ZC3HC1, LOC613037, EMC7, GTF2H2C, JTB, ZDHHC14, ZNG1A, ZNF587, TUBGCP3, SKP2, LOC728613, GOLGA6L5P,
RNF6, PELI1, OR4F16, BZW2, RBM48, INVS, RPS6KB2, TOE1, NME1-NME2, PDXDC2P-NPIPB14P, TRPC4AP, CDIPT, PTCD2, LRGUK, DISP3, STK40, KIAA1143, LOC728554, ZNF850, MIR4461, ZNF408, GRPEL2, ZNF446, PRKCSH, CCDC117,
EIF3G, NSUN5P2, MAX, SUCLG1, EME2, CANT1, KRTAP10-2, TSSK6, ZNF181, TNFAIP1, SNAR-B1, MIR3689B, DDX11L10, TM9SF1, GTSE1-DT, SNAP29, KCTD21, GRWD1, RAB7A, RAB1B, COQ9, ZNF239, HMBOX1, YWHAG, CNPY2,
SNX1, SARS2, TCP11L1, SLC25A19, SCNM1, ERCC6L2-AS1, SLC35E2A, LAMTOR5, DHX38, CFAP298, SKIC3, STX18, METTL3, ZFP91-CNTF, COX7C, FBXW11, BAD, WDTC1, SNORD12C, CWC22, CDK8, ZNF846, AURKA, SEL1L, ZNF222,
FEN1, LOC100132352, ADAT3, MIR2861, RPS14, RNU11, BRF2, CIZ1, LZIC, SLC68A1, ZNF500, C19orf44, TCP10L3, RAD51B, KIF15, DSTYK, SLC52A3, FBXO45, TXNL4B, MICOS13, RPL32, TACO1, MRPL45P2, BRMS1L, PPCDC,
MCM4, SCRIB, BBIP1, CTU1, PSMD2, TIGD6, GID4, MYO9B, TIMM13, EPB41L4A-AS1, NUDCD1, RBM22, PIP4K2B, EIF2S2, SHPK, UBE2N, GOLGA3, CSDE1, TMEM59, PRIM1, ADCK1, REXO1L1P, PRR14, MON1A, SLX1B,
RPS6KB1, RUVBL1, TSNAX-DISC1, OR4F29, SWT1, DNAJC18, ANKRD13B, CCDC150, CLDND1, SNORD42B, TRIM16, TOR1B, EEFSEC, SMPD3, NICN1, ZNF223, MIR3124, FBXO15, SIRT6, PI4KA, AHCTF1, EFCAB7, GRK4, RAB34, FIZ1,
SNAR-C3, SNORD55, ZNFX1, NBPF10, CCNT2, GEMIN6, KRTAP10-1, MITD1, WDR74, SLC35A1, ZNF582, AMMECR1L, TIAL1, TBC1D3P1-DHX40P1, CC2D1A, FAM223A, CNTD1, ZNF419, CD5, POLR2J2, LOC285074, ISY1-RAB43, TMEM69, YARS1, ZMIZ1,
TARS2, DNAAF19, CD33, CAP1, METTL25, SF3B2, TRMT10A, HSPBP1, STRIP1, FBXO38, CYP39A1, PFN1P2, MYL12B, LOC100093631, TOR1A, UQCRH, NEDD8-MDP1, UBA52, PRAMEF11, ZNF10, FAM138A, TSNAXIP1, AP1G1, CA11, MIR3656,
CNIH4, CAB39L, CAPN10, MORN4, ZBTB45, RAB5C, PPP4R3B, CHRAC1, C11orf58, RUMY1, HELQ, ZNF484, CRTC2, YDJC, TM4SF19-DYNLT2B, DNM1, MIR650, MIB2, PRPF31, MED27, RPS17, DPM2, SSR4P1, TPGS1, FAM86C1P,
ZNF133, C17orf75, NDUFB2, PHF23, VTI1B, DUS2, FIS1, SSR3, CDC25A, RUMY2, POM121L8P, SEPTIN7P2, YIPF2, METTL23, KRR1, SPDYE2, HTRA2, IQGAP3, RTEL1, ZNF785, HCFC1, NCLN, FAM27B, ANKMY2, NR1H2,
SNX27, MIR3180-5, RRAS, NSFL1C, SLC4A2, PHB1, POLR2J3, ZBTB40, AGK, SZRD1, PSMA2, R3HDM1, DMAP1, C1orf159, KPNA1, DNM1L, ZNF473, ZNRD2, LOC100133091, UBQLN4, MRPS15, MAIP1, ZCCHC4, CASTOR2, ZMAT5,
SLC20A2, SNORA44, SNAPC3, ULK4, C19orf81, ZGPAT, KCTD5, LYSMD2, NOSIP, ANTKMT, HSPH1, SESN1, TMEM245, POMZP3, NME1, TERF2, DYNC2I2, ODAD3, ELP6, MBD3L5, STK25, ZNF3, ADARB1, ZNF649, WASHC1,
FAM157A, SH3BGRL2, SFXN5, NR6A1, RTN4R, SNX3, YTHDF2, NDUFA11, HIPK1, TMEM214, PPP1R7, DLG4, HUS1, MRPL45, LOC644656, COMMD2, ZBTB7A, TRMU, MRPL55, TMEM102, POM121L4P, ERO1B, RABAC1, WNK1, EXOSC1,
TRAPPC3, BANP, ZNF317, MAPKAPK5-AS1, LINC00526, PNPLA6, EPRS1, HSP90B1, CDC45, EMG1, TRMT2A, ISCU, SRRM2, TMEM191C, ZCWPW1, TMEM39A, PRMT6, TRIM23, MIR22HG, GIN1, DPM3, ARHGEF5, TM9SF4, TMEM79, NFKBIB,
TTLL11, ODR4, CSRNP2, RPS7, SNAP47, FAH, POC1A, AIDA, PEMT, GARS1, CCDC97, STMN1, TBC1D3B, FBXO48, SELENOH, CCT5, ACTR1A, POMGNT2, RBL1, MVB12A, PABPC1, ZNF219, CCT3, TANGO6, ZNF417,
HSBP1, METTL9, RMND5A, HMGXB3, ERCC6L2, ALG3, ADAT1, RPL35, FBXL19, TXNDC9, CIAO1, BRD8, PASK, MRPS22, CDK11A, NFYA, DDX1, GLO1, DENND1A, RPS26, CCDC126, MEX3A, RPL27, TOR1AIP2, ZNF112,
CDK11B, SPC25, KAT2A, C18ORF21, DCTN5, SNRPD1, KYAT1, VPS9D1, CCDC146, CSNK1G2, RAD18, COA3, USF1, ZNF721, MZF1, FAM168A, NSUN5P1, NMT1, GTSE1, NOC4L, DFFA, ESS2, ANKRD40, ATG4B, TMEM129,
CDCA8, TACC3, TMEM115, SETMAR, FAM193B, MORN1, RAB29, PSMD3, ANGEL2, ZBTB17, FTO, PPIB, DDX49, TIMM23, CDK9, PSMB6, CDK5RAP2, TP53TG3, PTOV1, BET1, CHMP2A, CARD8, LMAN2L, CCND3, ZFAND3,
POLR1G, HIKESHI, SERBP1, ZNF432, TTC28, LOC645513, NBPF15, TMEM242, SLIRP-OT1, UBE3B, TMEM131, PTP4A2, ZNF554, CDON, PRDM10-DT, NUP214, EIF2B4, PROSER3, RIC8B, SEC13, SLC38A9, PDCD10, CEP350, MAP1LC3B, ZNF549,
RIMBP3, MRPL39, PLAA, TVP23B, SERP1, APLF, SLC25A44, COPS2, ABCB8, C3orf38, PRKN, SSNA1, ELOA3P, IGHMBP2, SLC31A2, PHKA2, AKIRIN2, GUSBP2, CDC26, ZNG1E, FAM138E, MIR3928, POLR1B, TPRKB, MIR663A,
NT5C3A, DFFB, PPP1R12C, ZNG1B, TMEM11, GABPA, UCKL1, PPP1R14B, VEZT, RNF113A, MRPL58, SLF2, ZRANB3, GPR137, MPLKIP, PPIAL4G, SMIM11, BRD3, EXOC6B, ZNF200, MIR611, POLR3F, REXO4, RFX1, TAF6,
PSMD10, ZSCAN9, RRS1, HEXIM2, ZNF546, CCDC25, DCP1A, TFPT, ATP5MF, UBE2Q1, ZNF552, PACC1, CIAO3, TRAF7, CLPB, LRRC45, KATNAL1, MIR1324, EXD3, UQCC1, ATPSCKMT, BCCIP, MTFP1, HSD17B4, TSSC4,
FKBP1A, ZNF614, TP53TG3B, KLHDC3, HEMK1, DYNC1I2, CTIF, MRPL50, JRK, U2AF2, STRA13, GUSBP3, THAP11, TRMT44, TRIP4, MTMR9, UBE2H, ILF3, KRTAP10-12, GHITM, RBL2, NUF2, TMEM208, THSD1P1, C8orf33,
MIGA1, BCL6, LINC00200, PI4KAP2, VPS45, C2CD3, TIGD1, ZNF444, HCFC1R1, ATRAID, LRRC41, BOLA2, SF3B5, ZFYVE28, KNSTRN, ZNF583, CYREN, SIRT2, MRPL21, TVP23C, GGH, KNL1, WRAP53, POLK, GPKOW,
DESI2, UBE3C, SMG7-AS1, SUCO, SLC39A9, TOMM22, RALBP1, TTC4, ZNF335, MRPS26, ZNF284, BOLA1, ZNF286B, SLC25A53, PRDM10, PRSS27, FAM32A, ARL6, ALKBH3, HOOK2, GGTLC2, LOC728752, ORMDL3, ABCF2, ZNF225,
SNORA16A, GPBP1L1, MRPL44, NBPF11, PLOD3, IPO13, POM121L9P, ZNF883, TXLNG, ZNF599, IFTAP, SYT3, HAUS8, COX7B, TNPO3, GALK2, FBXO22, SNORA17B, ZMAT2, ZNF175, TCOF1, RUMY4, LOC644961, PCM1, WWOX,
DPH3, PRKCI, TMEM94, NSA2, MAGEA6, TOR2A, CALCOCO1, TMTC3, TTC31, REXO2, ITGB3BP, MNAT1, SCAND1, DYNC2LI1, KMT2D, MYBL1, SNX17, PAK2, UCHL5, USP5, RHBDD3, MYLK-AS1, SP4, MAT2A, CENPN,
NMNAT1, PACRG, SNAPIN, ZNF343, LTA4H, TRMT13, TRAPPC13, ENKD1, EIF4E2, PSMD11, METTL26, FGF7P3, DDX11L2, MRPL9, VIPAS39, ABCC5, BORCS7, RPP30, S100PBP, PHF8, PNKD, NOL7, ZNF74, THEM4, NOMO1,
POLG, AAR2, GINS3, MTIF2, GTF2E1, FAM182B, C8orf76, HSPB6, RNF121, BLOC1S5-TXNDC5, GUSBP15, HSD11B1L, ZNF345, CEP104, MRPL11, USP16, ABL1, WASHC4, CUL4A, ZNF354A, CRK, CCDC57, ECE2, PRPF4, CNOT1,
ATL3, TPGS2, CMPK1, STRADB, UROS, ZNF331, AMN1, EIF4E, SREK1IP1, CFDP1, FBXO46, C4orf46, NKIRAS1, ARHGAP1, PHACTR4, MRPL30, CPAP, NDOR1, CTAGE9, BUB3, THAP4, MRPL32, LRSAM1, PGBD4, PAXBP1,
RNF123, NFATC2IP, VRK1, MRPL3, MBD3L2, NPRL2, POLR2L, ZFP91, LAMTOR2, USP31, GTF2IP1, ATP13A2, DLST, ARSK, TIMM22, THOC6, FAM185A, DDA1, BOLA2B, RPS25, ZNF749, RPP40, NUDT5, LSG1, PAF1,
PPP1R12B, ASB13, WASH5P, CCZ1, PHB2, LOC100133315, SAR1B, ZNF668
